Organism: Saccharomyces cerevisiae S288C
Source: Gene Ontology annotations
Aspect: biological process
Evidence codes: IMP mutant phenotype

Genes annotated directly (4):
- RTT107 (Rtt107p): involved in, IMP PMID:26490958
- DLS1 (Dls1p): acts upstream of or within, IMP PMID:34362907
- SLX4 (Slx4p): involved in, IMP PMID:26490958
- DPB4 (DNA polymerase epsilon noncatalytic subunit): involved in, IMP PMID:34362907

GO term: regulation of DNA double-strand break processing
Any process that modulates the frequency, rate or extent of DNA double-strand break processing.
Identifier: GO:1903775
Parent terms: is a regulation of DNA metabolic process
Regulates: regulates DNA double-strand break processing
